ubiquitin-protein transferase activity
Canis lupus familiaris, Gene Ontology annotations

Catalysis of the transfer of ubiquitin from one protein to another via the reaction X-Ub + Y = Y-Ub + X, where both X-Ub and Y-Ub are covalent linkages.

Identifier: GO:0004842
Parent terms: is a ubiquitin-like protein transferase activity
Child terms with annotated genes: ubiquitin protein ligase activity (316); ubiquitin conjugating enzyme activity (50)
Aspect: molecular function
Evidence codes: IBA biological aspect of ancestor; IEA electronic annotation; ISS sequence or structural similarity

Genes annotated directly (4):
- RNF20 (ring finger protein 20): contributes to, IEA | enables, IEA
- ANAPC11 (anaphase promoting complex subunit 11): contributes to, IEA | enables, IEA
- BRCA1 (BRCA1 DNA repair associated): enables, IEA; IBA; ISS
- RNF40 (ring finger protein 40): contributes to, IEA | enables, IEA

Genes annotated directly: enables, IEA (154):
HECTD1, TRIM28, RNF130, HUWE1, SHPRH, UBR3, UHRF2, RNF5, RMND5A, MGRN1, BIRC3, UBE3C, RNF31, KLHL20, HERC6, ANKIB1, RNF186, MIB2, HACE1, TRIP12, BIRC7, HECTD2, MIB1, TRIM68, TNFAIP1,
TRIM47, HERC5, RNF144B, MALT1, UBE2M, TRIM23, RNF151, RNF181, LOC102156002, G2E3, NEDD4L, RNF220, ZNRF1, UBE4A, MAGEL2, RBCK1, MDM4, PRKN, TRAF6, TRIM62, TRIM24, TRAF7, FBXO11, PPIL2, PRPF19,
RNF19B, TRIM11, ARIH2, LOC119877539, MUL1, UBE2H, PEX12, UBE2Q1, CBLB, RC3H1, PDZRN3, UBE2E3, WWP2, HERC3, TRIM36, UBE2K, WWP1, TRIM65, TRIM33, TRIM21, MARCHF6, UBE3A, CBLC, TRIM50, FBXL14,
MAEA, RLIM, RNF146, ZSWIM2, BRAP, SHARPIN, A0A8I3S0P7, RNF144A, MTPN, BIRC2, RFWD3, NSMCE2, HERC2, RNF14, RNF125, KCTD10, TRIM3, HERC1, HECTD4, RAG1, RNF43, ZNRF3, RNF25, TOPORS, ARIH1,
FBXO4, HECW1, TRIM32, UBE2E2, AREL1, MYLIP, TRIM71, DTX3L, UBE2D1, BARD1, UHRF1, LOC491808, KCTD13, SMURF1, KLHL13, UBE4B, RNF41, UBE2G1, MARCHF2, STUB1, NEURL1, RNF208, UBE2B, WDSUB1, LRSAM1,
CBL, NHLRC1, RNF157, RBBP6, SIAH2, UBE2D2, HECW2, ITCH, AMFR, TRAIP, RNF6, HERC4, UBE2T, RNF19A, ZFP91, SMURF2, UBR4, PELI1, UBE3B, UBR5, UBR1, NEDD4, TRIM27, FANCL, TNKS2,
LTN1, RNF217, RMND5B, RBX1

Genes annotated directly: contributes to, IEA (8):
DTL KLHL21 FBXL3 KLHL42 BCOR UBE2S RNF2 DDB2

Genes annotated directly: enables, IEA; IBA (13):
- CNOT4 (CCR4-NOT transcription complex subunit 4)
- HECTD3 (HECT domain E3 ubiquitin protein ligase 3)
- MARCHF11 (membrane associated ring-CH-type finger 11)
- MARCHF4 (membrane associated ring-CH-type finger 4)
- MARCHF9 (membrane associated ring-CH-type finger 9)
- OBI1 (ORC ubiquitin ligase 1)
- RNF103 (ring finger protein 103)
- RNF123 (ring finger protein 123)
- RNF141 (ring finger protein 141)
- RNF168 (ring finger protein 168)
- RNF213 (ring finger protein 213)
- RSPRY1 (ring finger and SPRY domain containing 1)
- TRAF2 (TNF receptor associated factor 2)

Genes annotated directly: enables, IBA; IEA (11):
CHFR, DZIP3, LNX1, LNX2, MARCHF3, NSMCE1, RNF135, RNF169, RNF182, RNF214, TTC3

Genes annotated directly: enables, IBA (5):
- A0A8I3N1Q1
- RNF113A (ring finger protein 113A)
- RNF149 (ring finger protein 149)
- RNF150 (ring finger protein 150)
- TNFAIP3 (TNF alpha induced protein 3)

Further genes annotated to more specific terms (204):
A0A8I3N4L9 A0A8I3N4V5 A0A8I3N8B9 A0A8I3NBN9 A0A8I3NFM1 A0A8I3NML0 A0A8I3NX79 A0A8I3P206 A0A8I3P4F1 A0A8I3PBI6 A0A8I3PFH5 A0A8I3PGB2 A0A8I3PP13 A0A8I3PSF2 A0A8I3PU14 A0A8I3PZ48 A0A8I3Q523 A0A8I3S780 AKTIP ANAPC10 ARK2C ASB1 ASB12 ASB2 BFAR
BSPRY C10orf90 CBLL1 CCNB1IP1 CDC34 COP1 CUL4A DCST1 DTX1 DTX2 DTX3 DTX4 E4F1 FBXO17 FBXO2 FBXO27 FBXO30 FBXO40 FBXO44 FBXO6 HDAC6 HLTF IRF2BP1 JADE2 KCMF1
LOC100856010 LOC102153893 LOC102155658 LOC111094434 LOC119863875 LOC119864875 LOC119867740 LOC119868827 LOC119881515 LOC475563 LOC476784 LOC485143 LOC607817 LOC607889 LOC608075 LOC609637 LONRF1 LONRF2 LONRF3 MARCHF1 MARCHF10 MARCHF5 MARCHF7 MARCHF8 MDM2
MEFV MEX3C MID1 MKRN1 MKRN2 MKRN3 MSL2 MYCBP2 NCCRP1 NEURL1B NEURL2 NEURL3 NEURL4 NFX1 NHLRC3 NOSIP PELI2 PELI3 PEX10 PEX2 PHF7 PIAS4 PJA1 PJA2 RAD18
RAD54L2 RC3H2 RCHY1 RFPL4A RFPL4B RING1 RNF10 RNF11 RNF111 RNF112 RNF114 RNF121 RNF122 RNF128 RNF13 RNF138 RNF139 RNF145 RNF166 RNF167 RNF170 RNF175 RNF180 RNF183 RNF212B
RNF215 RNF216 RNF223 RNF225 RNF227 RNF24 RNF34 RNF38 RNF39 RNF4 RNF44 RNF7 RNFT1 RNFT2 RPP21 SH3RF1 SH3RF2 SH3RF3 SIAH1 SIAH3 SYVN1 TMEM129 TOPORSL TRAF3 TRAF3IP2
TRAF4 TRAF5 TRIM10 TRIM13 TRIM2 TRIM22 TRIM25 TRIM35 TRIM37 TRIM38 TRIM4 TRIM41 TRIM44 TRIM45 TRIM52 TRIM54 TRIM55 TRIM56 TRIM58 TRIM59 TRIM6 TRIM63 TRIM69 TRIM7 TRIM72
TRIM77 TRIM8 TRIM9 TRIML1 TRIML2 UBE2A UBE2C UBE2D3 UBE2E1 UBE2G2 UBE2J1 UBE2J2 UBE2L3 UBE2L6 UBE2O UBE2QL1 UBE2R2 UBE2U UBE2W UBE2Z UBE3D UBR2 UBR7 WDR24 WSB1
XIAP ZNF598 ZNFX1 ZNRF2
